12894235-Table2
Homo sapiens, Enrichr library GeneSigDB

Study: PMID:12894235
Set type: gene signatures transcribed from tables of published papers
Resource: https://pubmed.ncbi.nlm.nih.gov/22110038/

Genes (20):
PSMB7, PSMB4, UBE2N, PSMA2, NDUFB3, NDUFS4, NDUFA5, RP11-65F13.1, PSMB1, KHDRBS1, AC006230.3, CTNND1, PSMA3, VBP1, RANP1, ARPC3, NONO, NDUFB1, PSMC1, PSMB3
